# neuronal dense core vesicle membrane

Organism: Gallus gallus
Source: Gene Ontology annotations
Aspect: cellular component
Evidence codes: IEA electronic annotation

The lipid bilayer surrounding a neuronal dense core vesicle.

Genes annotated directly (1):
- SYT4 (synaptotagmin 4): is active in, IEA

Identifier: GO:0099012
Parent terms: is a dense core granule membrane; part of neuronal dense core vesicle
